cataract 1 multiple types
Xenopus laevis, Alliance of Genome Resources disease annotations

A cataract that has material basis in heterozygous mutation in the gene encoding the alpha-8 subunit of the gap junction protein (GJA8) on chromosome 1q21.

Identifier: DOID:0110231
Synonyms: CAE1; CATARACT 1, MULTIPLE TYPES, WITH OR WITHOUT MICROCORNEA; Cataract, Duffy-Linked; Cataract, Zonular Pulverulent 1; CTRCT1; CZP
Parent terms: is a autosomal dominant disease; is a cataract
Evidence codes: IEA electronic annotation

Associated genes (2):
- gja8.L (gap junction protein alpha 8 L homeolog): implicated via orthology, IEA based on GJA8 (Hsa)
- gja8.S (gap junction protein alpha 8 S homeolog): implicated via orthology, IEA based on GJA8 (Hsa)
